Factor: MEF2C (myocyte enhancer factor 2C)
Organism: Homo sapiens
Source: ChIP-Atlas target genes
Method: ChIP-seq peaks within 1 kb of the transcription start site, averaged over public experiments; at most 1,000 genes are listed

Genes ranked by mean peak score (1000):
SDE2, DNAJB2, HDAC9, CCDC59, TRIM38, CCL3, MEF2A, MAP1LC3B2, SPAG6, NR4A1, OXR1, PNRC1, NFX1, DEPP1, FLI1, KLF6, TMED1, FSD2, LOC645177, LINC02909, ZBED5, RAPGEF6, CLDN12, BTRC, JUN,
ANKRD40, MTRNR2L2, IL4I1, ZC3H4, KLF7, LY9, ABCB4, PPP1R16B, HMGA1, ST6GALNAC4, TRAF3IP3, ATP2C1, FOXP1, NDUFS7, MDM2, HEMGN, HDAC5, CCNL1, RPAIN, NUP88, CCL3L3, CCL3L1, PSMA6, IQSEC1, CCNB1IP1,
ATF3, DNAJB4, YWHAH, NEK6, LRRC14B, MTRNR2L8, MYOM2, SPRY2, WDR74, POLDIP3, SMG6, TCTA, RHOA, TLR5, ABCD2, SIRT4, PPP1R15A, C5orf15, YARS1, PSAP, MICAL1, C12orf57, GEMIN7, LAT2, C11orf24,
HSPB1, CCDC107, UGT1A7, GBA1, RHEB, ZNF296, TMEM259, HEATR5A, VWA7, POLR2J3, CTU1, MAD2L1BP, GTPBP2, TXLNB, GSTA4, SUN1, CRLS1, ITGA4, TOMM40, RPS20, ARHGEF7, NUF2, KAT7, RGL2, PEX3,
ADAT2, MEF2D, FRA10AC1, DCT, RAB11A, ADGRD1, SPINK4, DPY19L4, PRMT5, LUC7L2, FMC1-LUC7L2, H4C8, WDR37, KLF11, CCAR2, PRELID3A, NUDT5, CDC123, NUDT7, SH2D4B, H4C15, H4C14, NME1-NME2, NME1, INSC,
SACM1L, RRP12, GSN, EFR3A, HBD, FMC1, UBALD2, RXFP1, GAS6, SLC39A14, MED23, VIRMA, FDXACB1, SLC17A5, SMIM11B, SMIM11, LAMP1, KLF2, FNBP4, SSBP1, YTHDF3, SF3A3, MYBPH, ZNF655, CLIC1,
H4C3, TLDC2, TTI2, RPL11, POLK, CERT1, CCDC28A, SCRIB, SCNM1, LYSMD1, RPS7, SLC41A1, COMMD1, CCT4, PARP2, TRAPPC2, OFD1, ZBTB45, ILF2, INTS12, GSTCD, MRPL44, USPL1, HMGB1, LATS1,
MRPS18C, HELQ, TOR1AIP1, LSM14B, BZW2, SLC24A2, RHOB, SH3TC2, ARHGEF2, KMO, PPP6R1, KNL1, SPHK1, DPP9, PELI3, MEF2C, H4C12, POLR3E, METTL26, DDX18, MED4, USP30, POLG, VTA1, NMBR,
NDUFAF4, KLHL32, SLC39A3, MRPS31, OPA1, SHLD1, FCRLA, RHEX, ZNF839, PCNP, LYN, ACADM, YJU2B, LDLRAD4, MED16, PIKFYVE, H4C11, CHAF1A, DCP1A, HSPA6, VIPR2, DMAP1, CPSF1, VIPR1, CNKSR3,
DHRS9, STING1, PRRG2, NOSIP, NCOA7, MOB4, ZCCHC4, SNX16, FBXO31, DENND2D, TRIP4, STX18, IPO4, CCL5, NBN, DRG2, WNT10B, WASHC2C, HJV, EXOSC9, PPP1R3A, BRF2, NCBP3, BCAR3, SDAD1,
GTF3C3, ZBTB4, POLR2A, NREP, NDUFAF5, ESF1, ZNF24, HIF1AN, H2BC5, METTL9, RASGRP3, RPS3A, LAIR1, WDR36, EIF2D, CXCL11, CFAP418, STX4, ALOXE3, MAP3K7CL, SCAND1, AKR1B1, RPL37, RAPGEF1, PLEKHG1,
SLC39A13, EIF3E, GALK2, COPS2, LTA4H, UCHL5, RO60, TMEM242, MARCHF7, PTPRO, RB1, SLC33A1, SCPEP1, RPL38, SNRPB, PGBD4, EMC7, ELOC, ATR, KANSL3, CAMTA1, FCGRT, VPS33A, ARHGDIB, NSMCE3,
SBNO1, DACT3, MRPL21, IGHMBP2, CTSC, CPNE5, PARP1, GTF2H2C, POLR3B, HHEX, RBBP5, MRPL1, DLGAP4, APBB1IP, ZBED4, RASGRP2, USP2, LMNA, CWC25, LMO2, SMIM30, DCAF10, TACC1, TPP2, TUT1,
HSP90AB1, NUP54, NAPSA, GTF2H2C_2, SH3GL1, SMARCD2, ZNF398, ARHGEF1, BANK1, HSD11B1, AP3S2, TNFRSF17, STX16, NPIPB2, H1-4, TBL1X, GON4L, INO80C, RPL8, EIF3F, PRPF18, ADPRS, HSPBP1, GRPEL2, OPN3,
MRPS23, CHML, NGLY1, CD28, FRG1, AQR, R3HCC1, CXCL8, ICAM2, BNIP1, IL3RA, PAXBP1, MAPK14, B4GAT1, ARHGEF18, TAB1, SP2, MTF2, NACA, SEPTIN5, PM20D2, LRRC37A3, RPL29, PLEKHM3, TATDN3,
NSL1, H4C5, DHX8, IDH2, RPL5, C3orf86P, RPS15, ZFAND5, ISG15, MAST4, TBL3, PSMF1, LIG4, SURF6, SRFBP1, ACSL1, UTP3, DNM2, TBC1D19, C6orf89, LNPEP, SECISBP2L, MAPKAPK5, GTF2H2, HSDL2,
SNRPE, MED18, SNX17, EIF2B4, SEC13, XTBD1, RMND1, DCPH1, AKAP9, ZNF335, TNFSF12-TNFSF13, TNFSF12, DENR, CD53, TCF4, HEXA, SIRT6, KCTD5, ANKRD24, NDUFS3, NDUFB7, KBTBD4, UPF2, MKRN2OS, ATP5MC2,
COMMD2, CCSER2, SIRT7, GFI1, NDUFAF1, TMEM101, RPS10-NUDT3, RPS10, ERLIN2, CCNC, SELENOH, PLEKHG2, CHD1L, PTPRE, WDFY2, TOP3B, AURKAIP1, RPL27, SYT11, NEURL2, CTSA, COMMD4, NNT, RGS3, COPS4,
ZSCAN30, NUP107, ZNF165, BMS1, RBM25, INTS5, INO80B, UQCC6, PEA15, PCID2, CUL4A, CASC3, TMEM41A, SPHK2, RPL18, IGFBP7, VPS29, RAD9B, MCOLN1, DDX1, YIPF2, TIMM29, DSTYK, ALG10B, PRKAB2,
UCHL3, COMMD6, ZNF85, NAA25, COX16, RTL3, SH2B1, DENND4A, TUBGCP3, DYNC2I1, ZNF658, ESR1, SIRPA, NAT10, CTNNB1, MOG, RAB18, KDM1A, DGKD, SAR1B, MCM6, MITD1, CT45A9, CT45A8, CT45A2,
MRPL54, FCHSD2, WDR70, NSFL1C, ZER1, U2SURP, ATP5MJ, TOR4A, TRAF6, RAG1, SLC24A1, INTS14, ATAD5, ABHD13, PTK2, SF3B6, FAM228B, SDR39U1, SLX4IP, MRPL40, HIRA, G6PC3, ZNF148, SEC22B, PPP6C,
PHB2, ZNG1E, TIA1, PPIP5K2, GIN1, ABHD16A, COPS7B, SPNS1, MAF1, ELF2, CYTH1, BOD1L1, SRRM3, ARL8B, RAD54L2, IGLL1, SLC16A13, SYNPO2L, CD164, MIA2, TMEM222, WASHC2A, HBS1L, CMC2, H1-2,
RPN1, SRSF7, HDAC7, CFLAR, RPL3, TSC22D3, DRAP1, C11orf68, MRPL34, DUSP16, SMARCA2, C17orf75, CHMP4B, PAFAH2, NSA2, GFM2, SPRING1, RNFT2, ZNF627, PSMD3, AP4E1, ZNF3, DUS1L, ELF1, DMC1,
ELK4, TRAPPC9, TEFM, STX6, FAM227B, DTWD1, JRK, NOL11, PTPRC, C5AR2, ATG5, EXOSC4, TBL1XR1, RRP15, GMFG, SNAP47, JMJD4, SLC44A1, STAT3, IQGAP2, GTF2H4, MKRN2, SLC25A32, DCAF13, ASNSD1,
ASDURF, SMG8, NR3C1, MYBPHL, NOL7, RRS1, MUC16, ALG10, IFT38, TLE4, SLX9, POLR1F, BPNT1, PCBP2, TSSC4, RPS6KB1, PNPT1, TRMT2A, RANBP1, E2F6, ZNF576, IRGQ, RPL12, LRSAM1, SSBP2,
SMIM12, SRSF10, CALM1, MFSD2A, RTTN, H3C2, TUFM, POPDC2, MYNN, DDX41, TIGD1, EIF4E2, SNRPB2, ST3GAL1, MARCHF8, EEF1A1, WDR11, PSMB7, UCKL1, TDP2, SH2B2, ACOT13, NDUFAF3, DALRD3, RABL2B,
NR1H2, CCNT1, CYP4F8, TSN, HUS1, RFESD, MRPS30, DENND4B, SSNA1, SLC35B1, ANAPC2, POMP, TNFSF4, MAPK1IP1L, GPAM, LOC101928764, KLRD1, HMGN4, TMEM68, TGS1, ZNF529, BRIX1, THAP1, KLHL20, TRIP11,
VMA12, POLDIP2, CRBN, BAX, ANKRD46, CLUH, ANKRD17, TNRC6B, RAB5IF, CDK12, WASF2, H2BC4, EIF1AD, BPI, BANF1, STAT1, SRSF11, LRRC40, FH, SPAG5, NGRN, SIK3, RAD51AP2, DCLRE1B, ATG16L1,
AP4B1, ZNF397, TBPL1, RRP9, RABL2A, PARP3, ZNF785, ARMC1, TRNAU1AP, APBA3, WASHC5, NSMCE2, SMN2, SMN1, SLC2A5, UBE4A, PARL, UTP25, RIPOR2, GFM1, POLR2J, DHPS, TAS1R1, NOL9, MRPL3,
APOBEC3A_B, APOBEC3A, TXNDC9, PIGL, EIF5B, ACAD9, SNRPD3, GUCD1, CNPY3, MTPN, LUZP6, MAP2K7, ZBTB40, MRPL39, BAGE4, BAGE3, BAGE, ZFPL1, CDCA5, MTIF2, KAT5, MRPS33, VPS28, RPTOR, NUS1,
RDM1, MATR3, CCT8, NMNAT1, LZIC, DPF3, TSFM, LST1, UHRF2, TPRKB, ERCC1, C19orf48P, ZDHHC5, TRIAP1, SCNN1G, PPCDC, NME8, UTP23, PSIP1, MRPL10, LRRC46, RPS12, EFHB, TFAM, CENPH,
TERF2, SUGT1, RPS29, NDUFA9, AKAP3, SPRTN, EXOC8, ERI1, RBM28, DHX16, CPXM1, TSEN15, TRUB2, COQ4, TREM2, TIMM10, THOC1, ITPR1, BNIP3L, WBP4, UBOX5, KBTBD7, FASTKD5, ZNF71, GORASP2,
RPL26L1, FNTA, MAGOHB, TSLIG3B, NR2C1, GTF2B, CCDC85A, ZBED11, PSMD9, HPD, FCGR1A, KRR1, ERCC5, RBSN, WDFY1, EXOSC6, RPL26, RPL10A, SAE1, EIF3G, ZNF350, PWP1, CEP120, BCAS2, NCBP2AS2,
NCBP2, SART1, LRRC59, COIL, POFUT3, NLE1, DPP8, DNAJC9, CALR, COX14, ZNF143, SLTM, SH2D3C, PPM1A, CNEP1R1, LIAT1, ZC3H10, KLHL18, KIF9, FMO4, WDR43, TMEM230, RINT1, PDCD6, CDK5RAP2,
C10orf88, PPIB, RFFL, TSPYL1, RETSAT, MRPS10, DSE, PSMB6, EIF2B3, CSRNP2, CDC23, SASS6, MRPL16, TRMT61B, ALKBH3, UBE2F, TIMM9, RLF, OR1F1, KIAA0586, H4C4, TMEM131, GTF2H3, EIF2B1, COX7A2,
GPANK1, CSNK2B, RNASEH2B, RARS1, PSMC3, GALE, DNAJC25-GNG10, DNAJC25, COPS8, EIF1B, ANG, MORC3, FAM133B, WDR24, MRPL17, LAMTOR5, ASXL2, ZNF567, DNAJC28, RPS16, NOC3L, ZNF696, TLR6, TRMT1, TMUB2,
RPS27, PPIL4, MFF, HNRNPA1L2, FAF1, COASY, ZCCHC8, HYLS1, PDCL3, MDC1, TDRD7, MTRES1, HEXIM1, ZNG1C, ATP5MF-PTCD1, ATP5MF, ZNF443, RPL36, WWOX, PSMD12, PSMC1, MTMR9, RPL23, NUP155, MAZ,
GTF2A1, RNF149, ZNF425, RPS3, CLPP, ATAD2, PCF11, IPPK, ACTR3, ZNF554, ARNT, CUEDC2, ZNF76, MRPS15, RPLP0, PSPC1, PSMA1, SLC39A1, RFXANK, MICOS13, HSD11B1L, CREB3L4, BORCS8, FBXW2, SERP1,
EIF2A, HNRNPUL1, HINT3, EXD1, CHP1, TM7SF3, PBK, MRFAP1L1, GMFB, EMC4, CGRRF1, SCAMP3, ERRFI1, TAF5, RCC1, TOMM22, SMIM14, CDIPT, NIP7, COG8, ATP6V0D1, HARS2, HARS1, EIF3D, WHR1,
SECISBP2, RSRP1, DXO, FLYWCH1, SLC36A1, RANGAP1, SCFD2, RNFT1, TSR3, RPL6, GNPTG, EEIG2, COLQ, P2RX1, NAPG, CDC73, IPO11, FEM1A, ERLIN1, TRMT6, MCM8, DUSP8, SHF, DGAT1, TPT1
